Organism: Homo sapiens
Source: Harmonizome dataset GeneRIF Biological Term Annotations
Set type: biological term
Association: gene-biological term associations from literature-supported statements describing functions of genes
Measurement: association by literature curation

Genes (8):
- BRAF (B-Raf proto-oncogene, serine/threonine kinase)
- DAP3 (death associated protein 3)
- EGFR (epidermal growth factor receptor)
- GATA3 (GATA binding protein 3)
- HIF1A (hypoxia inducible factor 1 subunit alpha)
- KRAS (KRas proto-oncogene, GTPase)
- MAML2 (mastermind like transcriptional coactivator 2)
- TP63 (tumor protein p63)

Gene set: oncocytic
